GO term: interleukin-1 type I receptor antagonist activity
Species: Canis lupus familiaris
Database: Gene Ontology annotations
Description: Blocks the binding of interleukin-1 to interleukin-1 type I receptors.
Identifier: GO:0045352
Synonyms: IL-1ra type I
Parent terms: is a interleukin-1 receptor antagonist activity
Aspect: molecular function
Evidence codes: IEA electronic annotation

Genes annotated directly (1):
- IL1RN (interleukin 1 receptor antagonist): enables, IEA
